Organism: Homo sapiens
Source: ChEA3 tissue library, upper GI
Content: genes co-expressed with the factor in samples of this tissue

Co-expressed genes (300):
UQCRFS1P2, RP11-512G4.1, DDX43P2, PCMTD1P7, RPSAP66, RP11-131J4.12, PSG11, PTCHD3P2, RP11-296E7.1, OR52A1, AC017081.2, RP11-730B22.1, SP9, KRT18P61, AP000436.4, RP11-498M14.1, HNRNPCP8, RAD51AP1P1, ETNPPL, RP11-564D11.3, GAPDHP66, RIPPLY2, TMPRSS11F, C16orf82, TSHR,
NDNF, NOAZFP, ADAD1, RPS7P5, KIF17, CEACAM8, STX19, E2F6, CACNG3, RP11-321N4.5, RP11-424C20.2, RP11-548K12.6, CYP11A1, IL17D, STYX, ERP27, SLC9A5, SLC6A19, ZNF419, TRUB2, PCP4L1, C1QL1, KRTAP4-16, FAM9A, FAM180B,
RDH5, RP11-123C21.2, AC016691.2, CDNF, RSPH14, ABHD16B, P2RY1, CEP85L, CCDC110, CDR2, RPL34P27, PARS2, CTC-484M2.1, MAGEE1, ZNF14, PIWIL2, XX-CR54.1, RP11-163O19.16, IGIP, GPR18, SMYD5, WNT2, ROPN1B, XAGE5, DPM2,
GAS2L2, ECI2, ATP5MF, CTXN1, COMMD9, GDNF, FBXO17, VWA5A, STPG2, SLC1A4, CRYM, ADAMTS1, BCL6B, DYNLT5, ZNF764, RNF103-CHMP3, SAXO6, M6PR, PRKRA, PACC1, EDA2R, CRLS1, MEGF6, GEMIN6, HOGA1,
GRIA1, LRWD1, KIAA1210, C1QTNF9B, STX1A, SSX13P, FTH1P8, KDELR3, TMEM68, EXD2, ZNF883, SUFU, AOX2P, RP11-74C1.2, PAK1, C8orf48, OSBPL1A, UGT1A1, MRPL41, DHFR2, NMI, TREML2, IFIT2, THY1, BCHE,
TNIK, SUPT4H1, DCAF4L1, CICP27, PHYHD1, CSRNP3, DYNLT4, CDPF1, VAX1, GNPDA2, RP4-673D20.3, EIF3EP1, FRMD3, AGO1, CPAMD8, CCDC74A, MIS12, BLOC1S3, FXN, TRPV6, RPS20P14, EP400, VCPIP1, STX18, ATP5F1AP10,
ST3GAL5, KDSR, DUSP10, RNPC3, SUSD5, TBX18, ZNF670, MOXD1, SEC14L3, PIGU, SIPA1L1, EIF2B4, TSPYL3, XXYLT1, THBS4, ZNF74, GASK1A, MAGED4B, ADAM3A, H2BC5, LNP1, LRCH1, CCDC160, TSPOAP1, WWOX,
FZD10, WNT2B, ZNF90P1, COQ8B, CEP295, BORCS7, FLYWCH1, CTD-2554C21.1, DYRK2, NDP, ARLN, HGF, AC004953.1, TERB1, MAGT1, TRIM61, ZNF354A, PHYKPL, ZNF223, IGFL4, GPNMB, ZNF280C, SLC4A1AP, MBD4, RP11-762H8.2,
OR11A1, PAX6, DNAH8, ZNF497, ZNF266, IL27RA, SUN3, KIAA0408, YIPF5, ARFIP1, PLEKHG3, UCK1, FAM234B, IYD, PLGRKT, SPIRE1, CD200, FAM114A1, FNDC1, IL23R, NDUFA5, FBXO8, AC159540.14, LOC102724560, RSPO2,
UBA5, RP11-161H23.8, CORIN, SNX19, TBCB, DLGAP1, RP11-449H3.3, SLCO1A2, IRS1, ZNF354C, ELOB, ZHX2, OR4F13P, OPCML, ABHD12, BMS1P17, NAV3, PRPF6, MDFIC, OGN, KLHL5, TARDBP, B3GALT1, SEC23A, MAP1S,
INKA2, RPS4XP5, ZACN, SEMA3C, CLEC17A, PTPRD, ALS2, SLC38A4, ZNF197, BBS2, MLIP, HLA-L, RASSF8, MIIP, MEAK7, MAGEL2, KLRG1, SHFL, TMC1, CLN5, CH17-39B16.1, HS1BP3, PAN2, NSA2, KPNA6,
LAMB4, TNIP3, SLC10A7, VPS13B, SLC7A10, SUOX, EMC1, BOLA1, ALG10, RP11-574M7.2, AC010980.2, ALG14, TUT4, FYN, ACP1, ZDHHC16, DELE1, LUM, RARRES1, OBSCN-AS1, ACSM6, HSPB6, TRERF1, RP11-886H22.1, SH3BGRL3

Transcription factor: FOXB1 (forkhead box B1)
